GO term: endoplasmic reticulum-Golgi intermediate compartment
Species: Macaca mulatta
Database: Gene Ontology annotations
Description: A complex system of membrane-bounded compartments located between endoplasmic reticulum (ER) and the Golgi complex, with a distinctive membrane protein composition; involved in ER-to-Golgi and Golgi-to-ER transport.
Identifier: GO:0005793
Synonyms: EGTC; endoplasmic reticulum-Golgi transport container; ER-Golgi intermediate compartment; ER-Golgi transport container; ERGIC; pre-Golgi intermediate compartment
Parent terms: is a intracellular membrane-bounded organelle; part of cytoplasm
Child terms with annotated genes: endoplasmic reticulum-Golgi intermediate compartment membrane (30); TRAPPI protein complex (1)
Aspect: cellular component
Evidence codes: IBA biological aspect of ancestor; IEA electronic annotation

Genes annotated directly (1):
- TRAPPC12 (trafficking protein particle complex subunit 12): located in, IEA | colocalizes with, IEA

Genes annotated directly: located in, IEA (41):
- ANPEP (alanyl aminopeptidase, membrane)
- IST1 (IST1 factor associated with ESCRT-III)
- RAB6B (RAB6B, member RAS oncogene family)
- TMED7 (transmembrane p24 trafficking protein 7)
- CLN8 (CLN8 transmembrane ER and ERGIC protein)
- PTPN2 (protein tyrosine phosphatase non-receptor type 2)
- HSPA5 (heat shock protein family A (Hsp70) member 5)
- SERPINH1 (serpin family H member 1)
- RAB6A (RAB6A, member RAS oncogene family)
- VMA22 (vacuolar ATPase assembly factor VMA22)
- INPP5B (inositol polyphosphate-5-phosphatase B)
- CNIH4 (cornichon family AMPA receptor auxiliary protein 4)
- KDELR1 (KDEL endoplasmic reticulum protein retention receptor 1)
- P4HB (prolyl 4-hydroxylase subunit beta)
- PDIA6 (protein disulfide isomerase family A member 6)
- ECPAS (Ecm29 proteasome adaptor and scaffold)
- TRIP11 (thyroid hormone receptor interactor 11)
- ERGIC2 (ERGIC and golgi 2)
- MAN1A1 (mannosidase alpha class 1A member 1)
- GBF1 (golgi brefeldin A resistant guanine nucleotide exchange factor 1)
- CA4 (carbonic anhydrase 4)
- ERGIC3 (ERGIC and golgi 3)
- TRAPPC2 (trafficking protein particle complex subunit 2)
- RGMB (repulsive guidance molecule BMP co-receptor b)
- UGGT1 (UDP-glucose glycoprotein glucosyltransferase 1)
- TMED2 (transmembrane p24 trafficking protein 2)
- HMGB1 (high mobility group box 1)
- NAT8 (N-acetyltransferase 8 (putative))
- PROM1 (prominin 1)
- UGGT2 (UDP-glucose glycoprotein glucosyltransferase 2)
- SMO (smoothened, frizzled class receptor)
- MPPE1 (metallophosphoesterase 1)
- RAB37 (RAB37, member RAS oncogene family)
- STX17 (syntaxin 17)
- FN1 (fibronectin 1)
- SCYL1 (SCY1 like pseudokinase 1)
- MCFD2 (multiple coagulation factor deficiency 2, ER cargo receptor complex subunit)
- ERGIC1 (endoplasmic reticulum-golgi intermediate compartment 1)
- STK17B (serine/threonine kinase 17b)
- AZIN2 (antizyme inhibitor 2)
- SEC22B (SEC22 homolog B, vesicle trafficking protein)

Genes annotated directly: is active in, IBA | located in, IEA (15):
- LRPAP1 (LDL receptor related protein associated protein 1)
- YIF1B (Yip1 interacting factor homolog B, membrane trafficking protein)
- NUCB1 (nucleobindin 1)
- TMED3 (transmembrane p24 trafficking protein 3)
- TMED10 (transmembrane p24 trafficking protein 10)
- TMED6 (transmembrane p24 trafficking protein 6)
- SURF4 (surfeit 4)
- LMAN1L (lectin, mannose binding 1 like)
- LMAN2 (lectin, mannose binding 2)
- MGAT4D (MGAT4 family member D)
- YIF1A (Yip1 interacting factor homolog A, membrane trafficking protein)
- RER1 (retention in endoplasmic reticulum sorting receptor 1)
- TMED5 (transmembrane p24 trafficking protein 5)
- ERP44 (endoplasmic reticulum protein 44)
- TMED1 (transmembrane p24 trafficking protein 1)

Genes annotated directly: located in, IEA | is active in, IBA (4):
NUCB2, TMED9, TMED4, LMAN1

Genes annotated directly: is active in, IBA (8):
COPG1, COPG2, GOLGB1, LMAN2L, MGAT4A, MGAT4B, SLC35H1, TICAM2

Further genes annotated to more specific terms (13):
ASPSCR1, F5, F8, LAMP5, PLPP3, SPPL3, STING1, STX5, TM6SF2, TRAPPC5, VMA12, VMA21, WHAMM
